PD148090
Homo sapiens, Probes & Drugs

Targets (20):
- ALDH1A1 (aldehyde dehydrogenase 1 family member A1): biochemical pActivity 4.6
- FBXO3 (F-box protein 3): biochemical pActivity 5.45
- FFP: biochemical pActivity 5.0
- HPGD (15-hydroxyprostaglandin dehydrogenase): biochemical pActivity 6.08
- HTR1A (5-hydroxytryptamine receptor 1A): cellular pActivity 4.62
- HTR2A (5-hydroxytryptamine receptor 2A): cellular pActivity 4.47
- HTR6 (5-hydroxytryptamine receptor 6): cellular pActivity 4.81
- HTR7 (5-hydroxytryptamine receptor 7): cellular pActivity 4.59
- HTT (huntingtin): biochemical pActivity 4.6
- KDM4E (lysine demethylase 4E): biochemical pActivity 4.55
- KMT2A (lysine methyltransferase 2A): biochemical pActivity 4.65
- L3MBTL1 (L3MBTL histone methyl-lysine binding protein 1): biochemical pActivity 4.45
- LMNA (lamin A/C): biochemical pActivity 5.7
- MAPT (microtubule associated protein tau): biochemical pActivity 4.6
- MEN1 (menin 1): biochemical pActivity 4.65
- PKM (pyruvate kinase M1/2): biochemical pActivity 5.6
- RORC (RAR related orphan receptor C): biochemical pActivity 5.72
- RTT109: biochemical pActivity 5.52
- SMN1 (survival of motor neuron 1, telomeric): biochemical pActivity 5.25
- TGR: biochemical pActivity 5.45
